# MZF1 (myeloid zinc finger 1)

Organism: Homo sapiens
Source: ChEA3 tissue library, ovary
Content: genes co-expressed with the factor in samples of this tissue

Co-expressed genes (300):
CCDC40, NEURL2, DUOX1, EXOC3, PPP1R37, ACBD4, PODNL1, TOP3B, RECQL5, MICALL2, POFUT2, RABL2A, PLXNA1, SEC14L5, HRNR, GLRA3, ULK1, TSLIG3A, TMEM86B, TRAPPC12, AC004893.10, CASTOR2, OR52X1P, PDE4A, IDUA,
DPH3P2, RPS27AP2, ATXN1, MTCO3P22, RP11-293A21.2, EEPD1, HNRNPA1P14, TBCD, RPL13P4, SLC12A7, ZNF415P1, NANOGNBP3, PRPF40B, RPS20P24, PALD1, CICP14, TMEM79, DENND4B, CTD-3035D6.1, ZNF807P, KAT2A, TNK2, BTBD2, DOCK11P1, RP11-506B6.7,
ZBED1, DEAF1, NPIPA8, MIOX, GS1-44D20.1, EXD3, RPS8P3, KRT18P31, ING5, KREMEN1, AKAP17A, FEM1AP4, RP5-827C21.1, PWWP2B, CIRBP, MYCT1, DHX9P1, DOK2, FAN1, PTCD1, PAIP1P1, SNX18P3, MAST1, CTD-2540L5.9, GAB3,
PDE4DIPP4, CTD-2014B16.2, BBS1, RP11-211N8.3, NOL12, MTND2P12, RP11-578F21.3, RIN3, RP11-416N13.1, SLC35G4, EEF1A1P22, RP11-388M20.7, RP4-575N6.2, RP11-274J7.3, SETP4, BRD4, MKRN5P, PABPC1L2B, CBX7, AC008746.5, DCUN1D2, MTMR14, COL6A2, CANT1, AC003002.6,
RFX1, FANCE, LFNG, ATN1, ADAM21P1, MUC6, ZBTB17, B4GALNT4, RP11-176H8.1, FTH1P23, AF011889.5, EEF1A1P15, ANKRD23, KCNQ5, ZNF513, FOXI3, AP000347.2, NPIPA5, RIPK4, DDX31, RPL7P41, TUBGCP5, SERINC4, ZSWIM4, NCOR2,
PKD1P6, WIZ, PIK3C2B, INF2, PLEKHG5, AC003006.7, RNPEPL1, RALGAPA1P1, POU6F1, TMEM63A, PPOX, PECR, TBC1D16, MIB2, P2RX3, NPM1P26, PFKL, FGFRL1, FSCN2, SCNN1D, NCDN, PANK4, TRIM71, ABCD1, EFEMP2,
RPL23AP36, LAMA5, PGGHG, PKN1, ZNF326, CROCC, PLXNB1, AC127070.1, RIPOR3, LAGE3P1, RP11-390P2.2, PLXNB2, COL6A1, TNFRSF25, RPTOR, SETD1B, BANP, TTC29, PLXNA2, MYO9B, SCRN2, FOXK1, PGAM4, RALGAPA2, PIGQ,
CHFR, ADGRL1, ENGASE, AMDHD2, CAPN10, SPON2, GFRA2, LIMS2, ZNF316, FDPSP7, TMEM256-PLSCR3, MAN2B1, TRIM52, ARFRP1, DNAJC5, VILL, CSKMT, RP11-390M11.1, GPR146, GAPDHP46, LRIG2, SLC12A4, DMPK, PASK, RTEL1-TNFRSF6B,
DGKQ, ALG12, TM4SF20, DTX2P1, ADAM8, CFAP46, ZDHHC8, ACSF3, ABCA2, SH3TC1, NISCH, CUL9, DMWD, ASPNAT, TTC31, ANKRD20A11P, WDR24, CTD-2105E13.6, ZSWIM8, FKBP14, KMT2D, HDAC10, EP400, TMEM175, OVOL3,
LRPAP1, CYP7B1, AHDC1, TSC2, SETD4, RP4-730K3.3, SPDYE9, GRAMD4, CHEK1, RHBDF1, GLI4, LRP5L, LCNL1, HDAC5, CTD-2521M24.4, PRDM15, CC2D1A, DHX34, SNX21, PKD1P1, LCN12, RAI1, INTS1, CHST5, MYO15B,
MGAT3, CASKIN2, CLDN3, ZNF142, PPP1R12C, TMC5, SPG7, TMEM201, SLC52A3, NPEPL1, PACS2, RNF122, ANKRD13C, GAA, WDR6, PARP10, CRIPAK, GS1-124K5.12, YJU2B, EMC10, HEXD, KANSL1, SIX5, SLC26A1, CUEDC1,
NEURL4, TSPEAR, FAAP100, INPP5E, SNX29P1, TTYH3, NSUN5P1, GTF3C1, JMJD4, KIF1A, TPST1, ACAP3, FTH1P20, CIMAP1B, JPH2, CSPG4P11, TBC1D17, CDC5L, CALML4, KIF19, CRYGN, MRI1, CFAP410, WFS1, ATP13A1
